Renal U031 PDB:200456 U031 NCI60
Homo sapiens, Enrichr library ProteomicsDB 2020

Set type: proteins with high abundance in a cell line or tissue by mass spectrometry
Resource: https://www.proteomicsdb.org/

Genes (159):
ARPC3, OGFRL1, RILPL1, MANSC1, NUDCD1, PHLDA2, LMTK2, NEFL, RPL32, LYST, FBXO11, PPP2R1A, TRERF1, POLI, TMSB4X, ARHGAP39, RIN1, FAAP100, EPC1, EIF5A2, SNX16, CFL1, PGAM1, PTPN14, AHNAK,
EVI5, PLA2G15, PTMA, RPS21, ACTN4, TGM2, AMOTL2, NDRG1, PAPSS2, CNN3, CTIF, MTMR2, MYL6, ANGPT1, RPL8, SMURF2, BARD1, TBX3, CORO1C, P3H2, LDHB, FKBP1A, PLXNA2, CBFA2T2, SIK2,
PSMD2, NNMT, AKR1B10, CDV3, RPS12, MMP14, YWHAZ, PTOV1, USP40, SDCBP, BAG3, LATS1, SOD1, MPDZ, CRYAB, BCOR, ALDOA, SPIRE1, IGFBP3, ADAMTS1, TGFBI, BCAR1, NAP1L4, STK25, EIF4A1,
PPDPF, KLC3, COTL1, SPA17, FOSL1, KDM6A, FCER1G, APOBEC3C, FHL2, STARD13, PHF21A, ZBTB2, TTC21B, FRMD4A, PHF12, RPL3, MMADHC, ZNF185, ZYX, AHDC1, PLIN2, PAWR, YBX1, EPS8L2, SREBF2,
AASDHPPT, PLCB4, RPL26, CYRIA, WWTR1, EIF2S3, SBDS, TPCN1, CASZ1, AHSG, PPME1, AKR1B1, KRT80, FILIP1L, ITGB8, KIFC3, RGL2, TNRC6C, CROT, ATG13, TNRC18, MAPRE3, SNX14, RPL18, RPS27L,
YTHDF3, ADAT1, SNX7, PICALM, EEF1D, TAGLN2, GTF2IRD1, SENP6, CSPP1, SNRPD2, RNH1, SH2D4A, HMGA2, TUBB8, SMTN, TXNRD1, DYNLT3, SH3RF1, SYNPO, RPS10, KCTD10, CDK16, REST, CREG1, CDC20,
NDEL1, SERPINE1, TRIP6, FRMD6, CNDP2, CNN2, ANAPC13, LARP6, MOCS2
